CSRNP1 (cysteine and serine rich nuclear protein 1)
Homo sapiens, ChEA3 tissue library, lymphatic

Content: genes co-expressed with the factor in samples of this tissue

Co-expressed genes (300):
JUNB ZFP36 KLF9 SERTAD1 GADD45B NR4A1 ATF3 FOSB SOCS3 NFIL3 EGR1 KLF4 MT1M TAMALIN THBD DOK5 SBDSP1 CCN3 RP11-309L24.6 CFD KLF11 ZFAND5 DPT APOLD1 NFKBIZ
CSDC2 MYOC FBLN7 ADAMTS1 SLC1A7 CXCL2 EMP1 IFRD1 TIPARP ATP1A2 IER2 MGP TUBAL3 RIPPLY2 CRYAB ACKR3 MT1A LMX1A SCARA5 SOD3 PLAC9 PER1 PDLIM3 SBDS RASL12
OMD SORBS1 METTL24 HSPB8 ECM2 ID4 TRIB1 GSN CASQ2 KCNK7 IL6 ANGPTL1 CCDC3 SLC25A1P1 FXYD1 HAPLN2 HSPB3 OSR2 RNF122 C1QTNF1 PRELP HMGCLL1 RP11-481H12.1 CNN1 DAB1
TMOD1 GLT8D2 CHSY1 NR4A3 TPM2 SELP RPE65 MAOB MFAP4 PI16 PI15 CCN5 PLN GASK1A RBM24 C11orf96 PHYHIP FOSL2 CLEC3B OXGR1 DES SYNDIG1 CDC37L1 EDIL3 AQP1
LHFPL6 OGN SH3BGR AC108448.2 PLK3 TGFB3 NEXN CPE PPP1R15A FAM180B GOLGA6L4 HOXC12 JPH2 CRLF1 HPSE2 DUSP1 MFAP5 SGCA KCNS2 JUN NTN1 TENT5B DNAJC18 THBS4 CDKN1A
FZD7 ALKAL2 TNXB DCAF12L2 AOC3 HIGD1AP11 RPL9P31 TMEM70 RRAD PDZRN3 HRCT1 SELENOW SPEG CPXM2 SLC25A25 SFRP1 DSTN PODN PNCK APCDD1 HBEGF FMOD ACTG2 HSPB7 SMOC2
TMEM35A MYOCD MEDAG LGI3 SERTAD3 NTRK3 DBNDD2 ACTA2 ITPKC IGFBP6 CCL8 CH507-42P11.8 KCNMB1 ANGPTL5 PDZRN4 MYLIP RXRG MLF1 C1QTNF2 GSTM5 MXRA8 MYLK GDF10 KLF2 RERG
FILIP1L HTR2A DCN PLA2G5 RND3 ITIH5 CRTAP FSTL3 XG MOB2 SCN3B TNFRSF10D NPAS4 CAP2 MT1JP LMOD1 CXCL14 PCOLCE2 PLPP3 COPZ2 PPP1R1A RNF139 ADAM33 TCEAL1 CFL2
SBSPON SLC19A2 RCAN1 IRAG1 MYLKP1 RP11-408P14.1 DNAJB5 MYC PTGS2 CTD-2576F9.1 INMT CSF3 PPP1R14A RIIAD1 SPARCL1 SLC25A47 TPPP3 CSRP1 DMRT3 PLA2G4A RAB9B TMEM47 ROBO3 PAMR1 GPC3
C1QTNF7 PLCXD3 LNP1 STING1 PCDHB4 RAMP2 CHRDL1 NXPH3 HSPB2 CTSK MMP28 LDOC1 SELENOM FHL1 CH25H FBLN1 SOX15 GNAL SELE LEFTY2 MCL1 AGTR1 HSPB2-C11orf52 VIT SCN4B
ITGA7 ERF HOXC10 INPP1 TNMD TBX15 DTNA ALDH1A2 MYH11 C2CD4B IL33 FBLN2 SSH1 EBF2 MSRB3 RAPGEF4 CKMT2 PALM GSTA3 MUSTN1 GSC ENTREP1 CHADL SLC26A10P SLMAP
TCEAL3 GNAT1 SCRG1 SLIT3 TEAD3 CCN1 CHMP1B AC003682.17 KLF10 RAMP3 ANKRD29 GDF3 CYP4X1 TPSB2 PARM1 DEPP1 TPSAB1 DDIT3 TNFSF12 ARID5A RGMA PPP1R12B BDH2 LRRC70 PLP1
